Gene list: autoimmune disease of endocrine system
Species: Homo sapiens
Database: Harmonizome dataset GWASdb SNP-Disease Associations
Description: A hypersensitivity reaction type II disease that is the abnormal functioning of the immune system resulting in production of antibodies or T cells against cells and/or tissues in the endocrine system. (Human Disease Ontology, DOID_0060005)
Link: http://jjwanglab.org/gwasdb/gwasdb2/gwasdb2/go_trait/DOID:0060005
Set type: disease
Association: gene-disease associations by manual GWAS curation
Measurement: genetic association by data aggregation from genome-wide association and other genetic association studies

Genes (45):
TSHR TSBP1 C1QTNF6 SLAMF6 HLA-J TCF19 CCHCR1 ABCF1 MUC22 FCRL3 ITPR3 MOG CEP128 DDX39B TG FCRL1 RAC2 TNF CEP43 NELFE SLA TAP2 RNASET2 CD5L BACH2
ABO FCRL2 CFB CALD1 LACTB SLC4A4 VAV1 TASP1 IGF2BP3 CCN4 STAC RTKN2 CSMD3 RIN2 CNTNAP2 KALRN RNF144A CIPC ACSF3 IRF2BPL
